stereocilium shaft
Macaca mulatta, Gene Ontology annotations

The shaft comprises the majority of the length of the stereocilium. This region is notable for the extreme stability of actin filaments, which are highly crosslinked into a parallel bundle.

Identifier: GO:0120043
Parent terms: is a cellular anatomical structure; part of stereocilium
Aspect: cellular component
Evidence codes: IBA biological aspect of ancestor; IEA electronic annotation

Genes annotated directly (2):
- A0A5F7ZFZ2: is active in, IBA
- FCHSD2 (FCH and double SH3 domains 2): located in, IEA
